transport vesicle membrane
Homo sapiens, Harmonizome dataset GO Cellular Component Annotations 2025

The lipid bilayer surrounding a transport vesicle. (Gene Ontology, GO_0030658)

Link: http://amigo.geneontology.org/amigo/term/GO:0030658
Set type: cellular component
Association: gene-cellular component associations from curated gene annotations
Measurement: association by literature curation

Genes (59):
- HLA-E (major histocompatibility complex, class I, E)
- VTI1A (vesicle transport through interaction with t-SNAREs 1A)
- HLA-A (major histocompatibility complex, class I, A)
- SEC24A (SEC24 homolog A, COPII component)
- HLA-F (major histocompatibility complex, class I, F)
- SYT1 (synaptotagmin 1)
- CNIH1 (cornichon family member 1)
- HLA-B (major histocompatibility complex, class I, B)
- HLA-DQA2 (major histocompatibility complex, class II, DQ alpha 2)
- SLC17A7 (solute carrier family 17 member 7)
- B2M (beta-2-microglobulin)
- CNIH2 (cornichon family AMPA receptor auxiliary protein 2)
- AQP2 (aquaporin 2)
- HLA-C (major histocompatibility complex, class I, C)
- VTI1B (vesicle transport through interaction with t-SNAREs 1B)
- HLA-DQB2 (major histocompatibility complex, class II, DQ beta 2)
- CA4 (carbonic anhydrase 4)
- STX5 (syntaxin 5)
- SAR1B (secretion associated Ras related GTPase 1B)
- MCFD2 (multiple coagulation factor deficiency 2, ER cargo receptor complex subunit)
- USO1 (USO1 vesicle transport factor)
- SEC24B (SEC24 homolog B, COPII component)
- SLC18A3 (solute carrier family 18 member A3)
- HLA-DRB1 (major histocompatibility complex, class II, DR beta 1)
- HLA-DRB3 (major histocompatibility complex, class II, DR beta 3)
- SEC23A (SEC23 homolog A, COPII component)
- EEF1AKMT4-ECE2 (EEF1AKMT4-ECE2 readthrough)
- TMED2 (transmembrane p24 trafficking protein 2)
- CD59 (CD59 molecule (CD59 blood group))
- SLC18A1 (solute carrier family 18 member A1)
- SEC22B (SEC22 homolog B, vesicle trafficking protein)
- SEC24C (SEC24 homolog C, COPII component)
- RAB1A (RAB1A, member RAS oncogene family)
- HLA-DPA1 (major histocompatibility complex, class II, DP alpha 1)
- RAB3A (RAB3A, member RAS oncogene family)
- SLC30A5 (solute carrier family 30 member 5)
- TMED10 (transmembrane p24 trafficking protein 10)
- SEC16B (SEC16 homolog B, endoplasmic reticulum export factor)
- SEC24D (SEC24 homolog D, COPII component)
- HLA-DRB4 (major histocompatibility complex, class II, DR beta 4)
- HLA-DRA (major histocompatibility complex, class II, DR alpha)
- HLA-G (major histocompatibility complex, class I, G)
- HLA-DQA1 (major histocompatibility complex, class II, DQ alpha 1)
- HFE (homeostatic iron regulator)
- VAMP2 (vesicle associated membrane protein 2)
- SEC31A (SEC31 homolog A, COPII component)
- SEC16A (SEC16 homolog A, endoplasmic reticulum export factor)
- CD74 (CD74 molecule)
- TGFA (transforming growth factor alpha)
- AREG (amphiregulin)
- CNIH3 (cornichon family AMPA receptor auxiliary protein 3)
- GRIA1 (glutamate ionotropic receptor AMPA type subunit 1)
- HLA-DRB5 (major histocompatibility complex, class II, DR beta 5)
- LMAN1 (lectin, mannose binding 1)
- SLC18A2 (solute carrier family 18 member A2)
- SEC13 (SEC13 homolog, nuclear pore and COPII component)
- GOSR2 (golgi SNAP receptor complex member 2)
- RASSF9 (Ras association domain family member 9)
- FOLR2 (folate receptor beta)
